GO term: adenylosuccinate synthase activity
Species: Canis lupus familiaris
Database: Gene Ontology annotations
Description: Catalysis of the reaction: L-aspartate + GTP + IMP = N(6)-(1,2-dicarboxyethyl)-AMP + GDP + 3 H+ + phosphate.
Identifier: GO:0004019
Parent terms: is a ligase activity, forming carbon-nitrogen bonds
Aspect: molecular function
Evidence codes: IBA biological aspect of ancestor; IEA electronic annotation

Genes annotated directly (2):
- ADSS1 (adenylosuccinate synthase 1): enables, IEA; IBA
- ADSS2 (adenylosuccinate synthase 2): enables, IEA; IBA
